GO term: positive regulation of double-strand break repair via nonhomologous end joining
Species: Xenopus laevis
Database: Gene Ontology annotations
Description: Any process that activates or increases the frequency, rate or extent of double-strand break repair via nonhomologous end joining.
Identifier: GO:2001034
Synonyms: positive regulation of NHEJ
Parent terms: is a positive regulation of double-strand break repair; is a regulation of double-strand break repair via nonhomologous end joining
Regulates: positively regulates double-strand break repair via nonhomologous end joining
Aspect: biological process
Evidence codes: ISS sequence or structural similarity

Genes annotated directly (3):
- kmt5b.S (lysine methyltransferase 5B S homeolog): acts upstream of or within, ISS
- kmt5c.L (lysine (K)-specific methyltransferase 5C L homeolog): acts upstream of or within, ISS
- kmt5b.L (lysine methyltransferase 5B L homeolog): acts upstream of or within, ISS
